Gene list: lipoxin metabolic process
Species: Homo sapiens
Database: Harmonizome dataset GO Biological Process Annotations 2015
Description: The chemical reactions and pathways involving a lipoxin. A lipoxin is a non-classic eicosanoid and signalling molecule that has four conjugated double bonds and is derived from arachidonic acid. (Gene Ontology, GO_2001300)
Link: http://amigo.geneontology.org/amigo/term/GO:2001300
Set type: biological process

Genes (7):
ALOX12 ALOX15 ALOX5 ALOX5AP HPGD LTC4S PTGR1
